GO term: deadenylation-dependent decapping of nuclear-transcribed mRNA
Species: Schizosaccharomyces pombe
Database: Gene Ontology annotations
Description: Cleavage of the 5'-cap of a nuclear mRNA triggered by shortening of the poly(A) tail to below a minimum functional length.
Identifier: GO:0000290
Synonyms: deadenylation-dependent decapping of nuclear mRNA; deadenylylation-dependent decapping
Parent terms: is a nuclear-transcribed mRNA catabolic process; is a mRNA methylguanosine-cap decapping; part of nuclear-transcribed mRNA catabolic process, deadenylation-dependent decay
Aspect: biological process
Evidence codes: IBA biological aspect of ancestor; IDA direct assay; IEA electronic annotation; IMP mutant phenotype; ISO sequence orthology

Genes annotated directly (7):
- dcp1 (mRNA-decapping complex regulatory subunit Dcp1): involved in, IMP PMID:15671491; IDA PMID:27183195; IEA
- dcp2 (mRNA-decapping complex catalytic subunit Dcp2): involved in, IDA PMID:27183195; IEA; IBA
- edc1 (protein Edc1): involved in, IDA PMID:27183195
- lsm1 (mRNA-decapping complex subunit Lsm1): involved in, IBA
- nhm1 (m7G(5')pppN diphosphatase): involved in, IMP PMID:12366830; IEA; IBA
- pdc2 (topoisomerase II-associated deadenylation-dependent mRNA-decapping factor): involved in, IDA PMID:28031482; IEA; IBA
- ste13 (DExD/H-box ATP-dependent RNA helicase DHH1): involved in, ISO

Complexes and other annotated entities (1):
- RNA decapping complex: involved in, IDA PMID:27183195
